positive regulation of heterotypic cell-cell adhesion
Homo sapiens, Harmonizome dataset GO Biological Process Annotations

Any process that activates or increases the frequency, rate, or extent of heterotypic cell-cell adhesion. (Gene Ontology, GO_0034116)

Link: http://amigo.geneontology.org/amigo/term/GO:0034116
Set type: biological process
Association: gene-biological process associations from curated gene annotations
Measurement: association by literature curation

Genes (9):
- ALOX15 (arachidonate 15-lipoxygenase)
- BMP7 (bone morphogenetic protein 7)
- CD44 (CD44 molecule (IN blood group))
- FGA (fibrinogen alpha chain)
- FGB (fibrinogen beta chain)
- FGG (fibrinogen gamma chain)
- GCNT2 (glucosaminyl (N-acetyl) transferase 2 (I blood group))
- IL1B (interleukin 1 beta)
- TNF (tumor necrosis factor)
